Organism: Homo sapiens
Source: Harmonizome
Chemical-gene interactions curated from literature

## glyceryl-isoeugenol
Genes: IL1B, NFKBIA, NOS2, RELA, TNF

## 1-(3-trifluoromethylphenyl)piperazine
A N-arylpiperazine that is piperazine substituted by a 3-(trifluoromethyl)phenyl group at position 1. A serotonergic agonist used as a recreational drug. (Chemical Entities of Biological Interest Ontology, CHEBI_83536)
Genes: ESR1

## KRN 7000
Genes: CXCL10, IL12B

## lumiracoxib
An amino acid that is phenylacetic acid which is substituted at position 2 by the nitrogen of 2-chloro-6-fluoroaniline and at position 5 by a methyl group. A highly selective cyclooxygenase 2 inhibitor, it was briefly used for the treatment of osteoarthritis, but was withdrawn due to concersns of hepatotoxicity. (Chemical Entities of Biological Interest Ontology, CHEBI_73044)
Genes: HLA-DQA1, HLA-DQB1, HLA-DRB1, HLA-DRB5, PTGS2, SLCO2A1

## cidofovir
Genes: CASP3, CDKN1A, CMPK1, SLC22A6, TP53

## titanium(IV) transferrin
Genes: TF, TFRC

## kaempferol 7-O-glucoside
Genes: BAX, BCL2, CCNB1, CDK1, TP53

## 3-methylpyridine
A methylpyridine that is pyridine substituted by a methyl group at position 3. (Chemical Entities of Biological Interest Ontology, CHEBI_39922)
Genes: GSTA1, GSTM1

## Porphyrins
Natural pigments containing a fundamental skeleton of four pyrrole nuclei united through the alpha-positions by four methine groups to form a macrocyclic structure. (Chemical Entities of Biological Interest Ontology, CHEBI_26214)
Genes: ANPEP, TSPO

## Gold Sodium Thiosulfate
Genes: ALB, CD40, CXCL8, IL6, TLR3

## TRAM 34
An organochlorine compound that has formula C22H17ClN2. (Chemical Entities of Biological Interest Ontology, CHEBI_34990)
Genes: KCNN4, NR1I2, NR1I3

## Pipecuronium
Genes: CHRM1, CHRM2, CHRM3, CHRM4, CHRM5

## 4-fluoro-N-methylaniline
Genes: FMO1

## bathocuproine
Genes: APP, CP, CYP2D6, HRAS, TP53

## Netilmicin
Genes: PGD

## 2'-hydroxy-2,3',4,5'-tetrabromodipheyl ether
Genes: SERPINA7, TTR

## AMG 009
Genes: ABCB11

## Botulinum Toxins
Genes: GAP43, NGFR

## 5-carboxyfluorescein diacetate
Genes: ABCC1, ABCC2, ABCC3

## bisphenol F diglycidyl ether
Genes: AR

## 4-hydroxy-2-hexenal
Genes: AKR1B1, CASP3, PTGR1, SLC25A4

## bilirubin glucuronate
Genes: ABCC2

## fluorene
An ortho-fused tricyclic hydrocarbon that is a major component of fossil fuels and their derivatives (Chemical Entities of Biological Interest Ontology, CHEBI_28266)
Genes: AHR, CYP1A1, CYP1A2, NOS3

## NCQ 436
Genes: CASP3, CASP7, CASP9

## CQA 206-291
Genes: CYP3A4, CYP3A5

## indole
Either of two isomeric forms comprising a benzene ring fused to a pyrrole ring. (Chemical Entities of Biological Interest Ontology, CHEBI_35581)
Genes: AHR, ARNT, MC1R, MC3R, MC4R, MC5R

## aflatoxin B2
An aflatoxin having a hexahydrocyclopenta[c]furo[3',2':4,5]furo[2,3-h]chromene skeleton with oxygen functionality at positions 1, 4 and 11. (Chemical Entities of Biological Interest Ontology, CHEBI_48209)
Genes: CD14, IL10, IL12B, IL6, TLR2, TNF

## eupatorin
Genes: CYP1A1, CYP1B1, CYP2C19, CYP2D6, CYP3A4

## ONO AE 248
Genes: PTGER3

## Oxandrolone
An oxa-steroid that has formula C19H30O3. (Chemical Entities of Biological Interest Ontology, CHEBI_7820)
Genes: SHBG


Collection: CTD Gene-Chemical Interactions
